Organism: Homo sapiens
Source: TFLink, small- and large-scale evidence (part 3 of 4)

Targets, continued:
MRPS9, MRRF, MRS2, MRTFA, MRTFB, MRTO4, MS4A13, MS4A14, MS4A15, MS4A18, MS4A3, MS4A6E, MS4A7, MSANTD2, MSANTD3, MSANTD4, MSGN1, MSH2, MSH3, MSH4, MSH5, MSH6, MSI1, MSI2, MSL1,
MSL2, MSL3, MSLN, MSMO1, MSMP, MSN, MSR1, MSRA, MSRB1, MSRB3, MST1, MSTO1, MSX1, MT-ATP6, MT-ATP8, MT-CYB, MT-ND1, MT-ND2, MT-ND3, MT-ND4, MT-ND4L, MT-ND6, MT1F, MT1G, MT1H,
MT1X, MT2A, MTA1, MTA2, MTA3, MTAP, MTARC1, MTARC2, MTBP, MTCH1, MTCH2, MTCL1, MTCL2, MTCL3, MTCP1, MTDH, MTERF1, MTERF2, MTERF3, MTERF4, MTF1, MTF2, MTFMT, MTFP1, MTFR1,
MTFR1L, MTFR2, MTG1, MTG2, MTHFD1, MTHFD1L, MTHFD2, MTHFD2L, MTHFR, MTHFS, MTHFSD, MTIF2, MTIF3, MTLN, MTM1, MTMR10, MTMR11, MTMR12, MTMR14, MTMR2, MTMR3, MTMR4, MTMR8, MTMR9, MTNAP1,
MTNR1A, MTNR1B, MTO1, MTOR, MTPAP, MTPN, MTR, MTRES1, MTREX, MTRF1, MTRF1L, MTRFR, MTRNR2L1, MTRNR2L8, MTRR, MTSS1, MTSS2, MTTP, MTURN, MTUS1, MTUS2, MTX1, MTX2, MTX3, MUC1,
MUC12, MUC13, MUC15, MUC17, MUC3A, MUC4, MUC6, MUL1, MUS81, MUSK, MUSTN1, MUTYH, MVB12A, MVB12B, MVD, MVK, MX1, MX2, MXD1, MXD3, MXD4, MXI1, MXRA5, MXRA7, MYADM,
MYADML2, MYB, MYBBP1A, MYBL1, MYBL2, MYBPC1, MYBPC2, MYC, MYCBP, MYCBP2, MYCL, MYCN, MYD88, MYDGF, MYEF2, MYF5, MYG1, MYH10, MYH14, MYH3, MYH7, MYH8, MYH9, MYL11, MYL12A,
MYL12B, MYL3, MYL4, MYL5, MYL6, MYL6B, MYL9, MYLIP, MYLK, MYLK2, MYLK3, MYLK4, MYNN, MYO10, MYO15A, MYO15B, MYO18A, MYO19, MYO1A, MYO1B, MYO1C, MYO1D, MYO1E, MYO1F, MYO3A,
MYO3B, MYO5A, MYO5B, MYO5C, MYO6, MYO7A, MYO9A, MYO9B, MYOC, MYOCD, MYOCOS, MYOF, MYOM1, MYORG, MYOZ3, MYPOP, MYRF, MYRFL, MYRIP, MYSM1, MYT1L, MYZAP, MZF1, MZT1, MZT2A,
MZT2B, N4BP1, N4BP2, N4BP2L1, N4BP2L2, N4BP3, NAA10, NAA11, NAA15, NAA16, NAA20, NAA25, NAA30, NAA35, NAA38, NAA40, NAA50, NAA60, NAA80, NAAA, NAALAD2, NAALADL2, NAB2, NABP1, NABP2,
NACA, NACAD, NACC1, NACC2, NADK, NADK2, NAE1, NAF1, NAGA, NAGLU, NAGPA, NAIF1, NALCN, NALF1, NAMPT, NANOS1, NANOS3, NANP, NANS, NAP1L1, NAP1L3, NAP1L4, NAP1L5, NAPA, NAPB,
NAPEPLD, NAPG, NARF, NARS1, NARS2, NASP, NAT10, NAT14, NAT16, NAT2, NAT9, NATD1, NAV1, NAV2, NAV3, NAXD, NAXE, NBAS, NBDY, NBEA, NBEAL1, NBEAL2, NBL1, NBN, NBPF1,
NBPF11, NBPF12, NBPF14, NBPF19, NBPF26, NBPF3, NBPF9, NBR1, NCALD, NCAM1, NCAM2, NCAN, NCAPD2, NCAPD3, NCAPG, NCAPG2, NCAPH, NCAPH2, NCBP1, NCBP2, NCBP2AS2, NCBP3, NCDN, NCEH1, NCK1,
NCK2, NCKAP1, NCKAP1L, NCKAP5, NCKAP5L, NCKIPSD, NCLN, NCOA1, NCOA2, NCOA3, NCOA4, NCOA5, NCOA6, NCOA7, NCOR1, NCOR2, NCR2, NCR3, NCR3LG1, NCS1, NCSTN, NDC1, NDC80, NDE1, NDEL1,
NDFIP1, NDFIP2, NDN, NDNF, NDOR1, NDP, NDRG2, NDRG3, NDRG4, NDST1, NDST2, NDST3, NDST4, NDUFA1, NDUFA10, NDUFA11, NDUFA12, NDUFA13, NDUFA2, NDUFA3, NDUFA5, NDUFA6, NDUFA7, NDUFA8, NDUFA9,
NDUFAB1, NDUFAF1, NDUFAF2, NDUFAF3, NDUFAF4, NDUFAF5, NDUFAF6, NDUFAF7, NDUFAF8, NDUFB1, NDUFB10, NDUFB11, NDUFB2, NDUFB3, NDUFB4, NDUFB5, NDUFB6, NDUFB7, NDUFB8, NDUFB9, NDUFC1, NDUFC2, NDUFC2-KCTD14, NDUFS1, NDUFS2,
NDUFS3, NDUFS4, NDUFS5, NDUFS6, NDUFS7, NDUFS8, NDUFV1, NDUFV2, NDUFV3, NEB, NEBL, NECAB1, NECAB2, NECAB3, NECAP1, NECAP2, NECTIN1, NECTIN2, NECTIN3, NEDD1, NEDD4, NEDD4L, NEDD8, NEDD8-MDP1, NEDD9,
NEFL, NEFM, NEGR1, NEIL1, NEIL2, NEIL3, NEK1, NEK10, NEK11, NEK2, NEK3, NEK4, NEK5, NEK7, NEK8, NEK9, NELFA, NELFB, NELFCD, NELFE, NELL1, NELL2, NEMF, NEMP1, NEMP2,
NENF, NEO1, NES, NET1, NETO1, NETO2, NEU1, NEU3, NEURL1, NEURL1B, NEURL2, NEURL3, NEURL4, NEUROD1, NEUROD4, NEUROD6, NEUROG2, NEUROG3, NEXN, NF1, NF2, NFASC, NFATC1, NFATC2, NFATC2IP,
NFATC3, NFATC4, NFE2, NFE2L1, NFE2L2, NFE2L3, NFIA, NFIB, NFIC, NFIL3, NFKB1, NFKB2, NFKBIA, NFKBIB, NFKBID, NFKBIL1, NFKBIZ, NFRKB, NFS1, NFU1, NFX1, NFXL1, NFYA, NFYB, NFYC,
NGDN, NGEF, NGFR, NGLY1, NGRN, NHEJ1, NHERF1, NHERF2, NHLRC1, NHLRC2, NHLRC3, NHLRC4, NHP2, NHS, NHSL1, NHSL2, NHSL3, NIBAN1, NIBAN2, NIBAN3, NICN1, NICOL1, NID1, NID2, NIF3L1,
NIFK, NIM1K, NIN, NINJ1, NINL, NIP7, NIPA1, NIPA2, NIPAL1, NIPAL2, NIPAL3, NIPAL4, NIPBL, NIPSNAP1, NIPSNAP2, NIPSNAP3A, NIPSNAP3B, NISCH, NIT1, NIT2, NKAIN1, NKAIN2, NKAIN3, NKAIN4, NKAP,
NKAPD1, NKD2, NKIRAS1, NKIRAS2, NKPD1, NKRF, NKTR, NKX2-1, NKX2-5, NKX3-1, NKX6-1, NLE1, NLGN1, NLGN2, NLGN4X, NLK, NLN, NLRC3, NLRP12, NLRP14, NLRP8, NMBR, NMD3, NME1, NME2,
NME3, NME4, NME5, NME6, NME7, NME8, NME9, NMNAT1, NMRAL1, NMRK1, NMRK2, NMT1, NMT2, NMU, NNMT, NNT, NOA1, NOAZFP, NOB1, NOC2L, NOC3L, NOC4L, NOCT, NOD1, NOG,
NOL10, NOL11, NOL12, NOL3, NOL4, NOL4L, NOL6, NOL7, NOL8, NOL9, NOLC1, NOM1, NOMO1, NOMO2, NONO, NOP10, NOP14, NOP16, NOP2, NOP53, NOP56, NOP58, NOP9, NOPCHAP1, NOS1,
NOS1AP, NOS3, NOSIP, NOSTRIN, NOTCH1, NOTCH2NLA, NOTCH3, NOVA1, NOVA2, NOX3, NOX4, NOX5, NOXA1, NOXO1, NPAS2, NPAS3, NPAT, NPC1, NPC2, NPDC1, NPEPL1, NPEPPS, NPFF, NPFFR1, NPHP1,
NPHP3, NPHP4, NPHS1, NPHS2, NPIPB2, NPL, NPLOC4, NPM1, NPM2, NPM3, NPPB, NPR1, NPR2, NPR3, NPRL2, NPRL3, NPTN, NPTX1, NPTX2, NPTXR, NPVF, NPW, NPY, NPY2R, NQO1,
NR1D1, NR1D2, NR1H2, NR1H3, NR2C1, NR2C2, NR2C2AP, NR2E3, NR2F1, NR2F2, NR2F6, NR3C1, NR3C2, NR4A1, NR4A2, NR4A3, NR6A1, NRARP, NRAS, NRBF2, NRBP1, NRBP2, NRCAM, NRDC, NRDE2,
NREP, NRF1, NRG1, NRG2, NRG3, NRG4, NRGN, NRIP1, NRIP3, NRL, NRM, NRN1, NRP1, NRP2, NRROS, NRSN1, NRSN2, NRTN, NRXN1, NRXN2, NRXN3, NSA2, NSD1, NSD2, NSD3,
NSDHL, NSFL1C, NSG1, NSG2, NSL1, NSMAF, NSMCE1, NSMCE2, NSMCE4A, NSMF, NSRP1, NSUN2, NSUN3, NSUN4, NSUN5, NSUN6, NSUN7, NT5C, NT5C2, NT5C3A, NT5C3B, NT5DC1, NT5DC2, NT5DC3, NT5E,
NT5M, NTAN1, NTAQ1, NTF3, NTF4, NTHL1, NTM, NTMT1, NTMT2, NTN1, NTN3, NTN4, NTN5, NTNG1, NTNG2, NTPCR, NTRK1, NTRK2, NUAK1, NUAK2, NUB1, NUBP1, NUBP2, NUBPL, NUCB1,
NUCB2, NUCKS1, NUCLEOLIN, NUDC, NUDCD1, NUDCD2, NUDCD3, NUDT1, NUDT10, NUDT11, NUDT12, NUDT13, NUDT14, NUDT15, NUDT16, NUDT16L1, NUDT17, NUDT18, NUDT19, NUDT2, NUDT21, NUDT22, NUDT3, NUDT4, NUDT4B,
NUDT5, NUDT6, NUDT7, NUDT8, NUDT9, NUF2, NUFIP1, NUFIP2, NUMA1, NUMB, NUMBL, NUP107, NUP133, NUP153, NUP155, NUP160, NUP188, NUP205, NUP210, NUP210L, NUP214, NUP35, NUP37, NUP42, NUP43,
NUP50, NUP54, NUP58, NUP62, NUP62CL, NUP85, NUP88, NUP93, NUP98, NUPR1, NUS1, NUSAP1, NUTF2, NUTM1, NVL, NWD2, NXF1, NXF5, NXN, NXNL2, NXPE3, NXPH1, NXPH2, NXT1, NXT2,
NYAP1, NYAP2, NYNRIN, NYX, OAF, OARD1, OAS2, OAS3, OAT, OAZ1, OAZ2, OAZ3, OBI1, OBSCN, OBSCN-AS1, OBSL1, OCEL1, OCIAD1, OCIAD2, OCLN, OCSTAMP, ODAD1, ODAD2, ODAD3, ODAD4,
ODAPH, ODC1, ODF2, ODF2L, ODR4, OFD1, OGA, OGDH, OGDHL, OGFOD1, OGFOD2, OGFOD3, OGFRL1, OGG1, OGN, OGT, OIP5, OLA1, OLFM1, OLFM2, OLFM3, OLFML1, OLFML2B, OLFML3, OLIG1,
OLIG2, OMA1, OMG, ONECUT1, ONECUT2, OOEP, OOSP3, OOSP4B, OPA1, OPA3, OPHN1, OPN3, OPN4, OPRK1, OPRL1, OPTN, OR10A5, OR10AD1, OR10G9, OR10S1, OR1L1, OR1N2, OR2AT4, OR2H1, OR2M4,
OR4D1, OR4D9, OR4F6, OR4K1, OR4K2, OR4S1, OR4X2, OR51D1, OR51E1, OR52B2, OR56A3, OR5A2, OR5AN1, OR5B12, OR6A2, OR6B2, OR6Y1, OR7A10, OR8B4, OR8D2, OR9G1, OR9Q1, ORAI1, ORAI2, ORAI3,
ORC1, ORC2, ORC3, ORC4, ORC5, ORC6, ORM2, ORMDL1, ORMDL2, ORMDL3, OS9, OSBP, OSBP2, OSBPL10, OSBPL11, OSBPL1A, OSBPL2, OSBPL3, OSBPL5, OSBPL6, OSBPL7, OSBPL8, OSBPL9, OSCAR, OSCP1,
OSER1, OSGEP, OSGEPL1, OSGIN1, OSGIN2, OSMR, OSR2, OST4, OSTC, OSTF1, OSTM1, OTOR, OTUB1, OTUB2, OTUD1, OTUD3, OTUD4, OTUD5, OTUD6B, OTUD7B, OTULIN, OTULINL, OTX1, OVCA2, OVCH1,
OVGP1, OVOL2, OXA1L, OXCT1, OXER1, OXLD1, OXNAD1, OXR1, OXSM, OXSR1, OXTR, P2RX3, P2RX4, P2RX6, P2RY1, P2RY12, P2RY14, P2RY4, P2RY6, P3H1, P3H2, P3H3, P3H4, P4HA1, P4HA2,
P4HB, P4HTM, PA2G4, PAAF1, PAAT, PABIR1, PABIR2, PABIR3, PABPC1, PABPC1L, PABPC4, PABPC4L, PABPC5, PABPN1, PACC1, PACRG, PACRGL, PACS1, PACS2, PACSIN1, PACSIN2, PACSIN3, PAF1, PAFAH1B1, PAFAH1B2,
PAFAH1B3, PAFAH2, PAG1, PAGE3, PAGR1, PAH, PAICS, PAIP1, PAIP2, PAIP2B, PAK1, PAK1IP1, PAK2, PAK4, PAK5, PAK6, PALB2, PALD1, PALLD, PALM, PALM2AKAP2, PALM3, PALMD, PALS1, PALS2,
PAM, PAM16, PAMR1, PAN2, PAN3, PANK1, PANK2, PANK3, PANK4, PANO1, PANX1, PANX2, PANX3, PAOX, PAPLN, PAPOLA, PAPOLB, PAPOLG, PAPSS1, PAPSS2, PAQR3, PAQR4, PAQR5, PAQR6, PAQR8,
PAQR9, PARD3, PARD3B, PARD6A, PARD6B, PARG, PARK7, PARL, PARM1, PARN, PARP1, PARP10, PARP11, PARP12, PARP14, PARP15, PARP16, PARP2, PARP3, PARP4, PARP6, PARP8, PARP9, PARPBP, PARS2,
PARVA, PASK, PATE1, PATE4, PATJ, PATL1, PATL2, PATZ1, PAWR, PAX3, PAX5, PAX6, PAX7, PAX9, PAXBP1, PAXIP1, PAXX, PBDC1, PBK, PBLD, PBRM1, PBX1, PBX2, PBX3, PBX4,
PBXIP1, PC, PCBD1, PCBD2, PCBP1, PCBP2, PCBP3, PCBP4, PCCA, PCCB, PCDH1, PCDH10, PCDH12, PCDH15, PCDH17, PCDH18, PCDH7, PCDH8, PCDH9, PCDHA12, PCDHA4, PCDHA6, PCDHA8, PCDHAC1, PCDHAC2,
PCDHB1, PCDHB10, PCDHB14, PCDHB15, PCDHB16, PCDHB2, PCDHB3, PCDHB5, PCDHB9, PCDHGA10, PCDHGA11, PCDHGA12, PCDHGA3, PCDHGA7, PCDHGA8, PCDHGB1, PCDHGB2, PCDHGB3, PCDHGB6, PCDHGB7, PCDHGC3, PCED1A, PCED1B, PCF11, PCGF1,
PCGF2, PCGF3, PCGF5, PCGF6, PCID2, PCIF1, PCK2, PCLAF, PCLO, PCM1, PCMT1, PCMTD1, PCMTD2, PCNA, PCNP, PCNT, PCNX1, PCNX2, PCNX3, PCNX4, PCOLCE, PCOLCE2, PCP4, PCP4L1, PCSK1,
PCSK1N, PCSK4, PCSK5, PCSK6, PCSK7, PCTP, PCYOX1, PCYOX1L, PCYT1A, PCYT1B, PDAP1, PDCD10, PDCD11, PDCD1LG2, PDCD2, PDCD2L, PDCD4, PDCD5, PDCD6, PDCD6IP, PDCD7, PDCL, PDCL2, PDCL3, PDE10A,
PDE11A, PDE12, PDE1A, PDE1B, PDE1C, PDE2A, PDE3A, PDE3B, PDE4A, PDE4B, PDE4C, PDE4D, PDE4DIP, PDE5A, PDE6C, PDE6D, PDE6G, PDE7A, PDE7B, PDE8A, PDE8B, PDE9A, PDF, PDGFA, PDGFB,
PDGFC, PDGFD, PDGFRA, PDGFRB, PDGFRL, PDHA1, PDHA2, PDHB, PDHX, PDIA3, PDIA4, PDIA5, PDIA6, PDIK1L, PDILT, PDK1, PDK2, PDK3, PDK4, PDLIM1, PDLIM3, PDLIM7, PDP1, PDP2, PDPK1,
PDPN, PDRG1, PDS5A, PDS5B, PDSS1, PDSS2, PDX1, PDXDC1, PDXK, PDXP, PDZD11, PDZD2, PDZD4, PDZD7, PDZD8, PDZD9, PDZK1, PDZK1IP1, PDZRN3, PEA15, PEAK1, PEAK3, PEAR1, PEBP1, PEBP4,
PECR, PEDS1, PEDS1-UBE2V1, PEF1, PEG10, PELI1, PELI2, PELI3, PELO, PELP1, PEMT, PENK, PEPD, PER1, PER2, PER3, PERM1, PERP, PES1, PET100, PET117, PEX1, PEX10, PEX11A, PEX11B,
PEX12, PEX13, PEX14, PEX16, PEX19, PEX2, PEX26, PEX3, PEX39, PEX5, PEX5L, PEX6, PEX7, PF4V1, PFAS, PFDN1, PFDN2, PFDN4, PFDN5, PFDN6, PFKFB1, PFKFB2, PFKFB3, PFKL, PFKM,
PFKP, PFN1, PFN2, PFN4, PGAM1, PGAM2, PGAM5, PGAP1, PGAP2, PGAP3, PGAP4, PGAP6, PGBD1, PGBD2, PGBD3, PGBD4, PGBD5, PGCKA1, PGD, PGF, PGGHG, PGGT1B, PGK1, PGLS, PGLYRP2,
PGLYRP3, PGM1, PGM2, PGM2L1, PGM3, PGP, PGPEP1, PGR, PGRMC1, PGRMC2, PGS1, PHACTR2, PHACTR3, PHACTR4, PHAF1, PHAX, PHB1, PHB2, PHC1, PHC2, PHC3, PHETA1, PHF1, PHF10, PHF12,
PHF13, PHF14, PHF19, PHF2, PHF20, PHF20L1, PHF21A, PHF21B, PHF23, PHF3, PHF5A, PHF6, PHF7, PHF8, PHGDH, PHIP, PHKA1, PHKA2, PHKB, PHKG2, PHLDA1, PHLDA3, PHLDB1, PHLDB2, PHLDB3,
PHOSPHO1, PHOSPHO2, PHPT1, PHRF1, PHTF1, PHTF2, PHYH, PHYHD1, PHYHIPL, PHYKPL, PI16, PI4K2A, PI4K2B, PI4KA, PI4KB, PIANP, PIAS1, PIAS2, PIAS3, PIAS4, PIBF1, PICALM, PICK1, PIDD1, PIERCE1,
PIERCE2, PIEZO1, PIEZO2, PIF1, PIGA, PIGB, PIGBOS1, PIGC, PIGF, PIGG, PIGH, PIGK, PIGL, PIGM, PIGN, PIGO, PIGP, PIGQ, PIGR, PIGS, PIGT, PIGU, PIGV, PIGW, PIGX,
PIGY, PIGZ, PIH1D1, PIH1D2, PIK3AP1, PIK3C2A, PIK3C2B, PIK3C3, PIK3CA, PIK3CB, PIK3CD, PIK3IP1, PIK3R1, PIK3R2, PIK3R3, PIK3R4, PIK3R5, PIKFYVE, PILRB, PIM1, PIM2, PIM3, PIMREG, PIN1, PIN4,
PINK1, PINLYP, PINX1, PIP4K2A, PIP4K2B, PIP4K2C, PIP4P1, PIP4P2, PIP5K1A, PIP5K1B, PIP5K1C, PIP5KL1, PIPOX, PIR, PISD, PITHD1, PITPNA, PITPNB, PITPNC1, PITPNM1, PITPNM2, PITPNM3, PITRM1, PITX1, PITX2,
PIWIL1, PIWIL4, PJA1, PJA2, PJVK, PKD1, PKD1L1, PKD1L2, PKD2, PKDCC, PKDREJ, PKHD1L1, PKIA, PKIB, PKIG, PKM, PKMYT1, PKN1, PKN2, PKN3, PKNOX1, PKNOX2, PKP1, PKP2, PKP3,
PKP4, PLA2G12A, PLA2G12B, PLA2G15, PLA2G2E, PLA2G2F, PLA2G3, PLA2G4A, PLA2G4B, PLA2G4C, PLA2G4D, PLA2G4F, PLA2G5, PLA2G6, PLA2R1, PLAA, PLAAT1, PLAAT2, PLAAT5, PLAC9, PLAG1, PLAGL1, PLAGL2, PLAT, PLAU,
PLBD2, PLCB1, PLCB2, PLCB3, PLCB4, PLCD1, PLCD3, PLCD4, PLCG1, PLCG2, PLCH1, PLCL1, PLCL2, PLCXD1, PLCXD2, PLCXD3, PLCZ1, PLD1, PLD2, PLD3, PLD5, PLD6, PLEC, PLEK, PLEK2,
PLEKHA1, PLEKHA2, PLEKHA3, PLEKHA4, PLEKHA5, PLEKHA6, PLEKHA7, PLEKHA8, PLEKHB2, PLEKHD1, PLEKHF1, PLEKHF2, PLEKHG1, PLEKHG2, PLEKHG3, PLEKHG4, PLEKHG5, PLEKHG7, PLEKHH1, PLEKHH2, PLEKHH3, PLEKHJ1, PLEKHM1, PLEKHM2, PLEKHM3,
PLEKHO1, PLEKHO2, PLGRKT, PLIN3, PLIN4, PLK1, PLK2, PLK3, PLK4, PLK5, PLLP, PLOD1, PLOD2, PLOD3, PLPBP, PLPP1, PLPP3, PLPP5, PLPP6, PLPP7, PLPPR3, PLPPR5, PLRG1, PLS1, PLS3,
PLSCR1, PLSCR3, PLSCR4, PLTP, PLVAP, PLXDC1, PLXDC2, PLXNA2, PLXNA3, PLXNB1, PLXNB2, PLXNB3, PLXNC1, PLXND1, PM20D1, PM20D2, PMAIP1, PMEL, PMEPA1, PMF1, PMFBP1, PML, PMM1, PMM2, PMP22,
PMPCA, PMPCB, PMS1, PMS2, PMVK, PNCK, PNISR, PNKD, PNKP, PNLDC1, PNMA1, PNMA2, PNMA8A, PNMA8C, PNN, PNO1, PNP, PNPLA1, PNPLA2, PNPLA3, PNPLA4, PNPLA6, PNPLA7, PNPLA8, PNPO,
PNPT1, PNRC1, PNRC2, POC1A, POC1B, POC1B-GALNT4, POC5, PODN, PODNL1, PODXL, PODXL2, POF1B, POFUT1, POFUT2, POFUT3, POFUT4, POGK, POGLUT1, POGLUT2, POGLUT3, POGZ, POLA1, POLA2, POLB, POLD1,
POLD2, POLD3, POLD4, POLDIP2, POLDIP3, POLE, POLE2, POLE3, POLE4, POLG, POLG2, POLH, POLI, POLK, POLL, POLM, POLN, POLQ, POLR1A, POLR1B, POLR1C, POLR1D, POLR1E, POLR1F, POLR1G,
POLR1H, POLR2A, POLR2B, POLR2C, POLR2D, POLR2E, POLR2F, POLR2G, POLR2H, POLR2I, POLR2J, POLR2J2, POLR2J3, POLR2K, POLR2L, POLR2M, POLR3A, POLR3B, POLR3C, POLR3D, POLR3E, POLR3F, POLR3G, POLR3GL, POLR3H,
POLR3K, POLRMT, POM121, POM121C, POM121L12, POM121L2, POMC, POMGNT1, POMGNT2, POMK, POMP, POMT1, POMT2, POMZP3, PON1, PON2, PON3, POP1, POP4, POP5, POP7, POPDC1, POPDC2, POPDC3, PORCN,
POT1, POU2AF1, POU2AF3, POU2F1, POU2F3, POU3F1, POU3F2, POU3F3, POU4F1, POU4F2, POU4F3, POU5F2, POU6F1, POU6F2, PPA1, PPA2, PPAN, PPARA, PPARD, PPARG, PPARGC1B, PPAT, PPCDC, PPCS, PPDPF,
PPEF1, PPFIA1, PPFIA2, PPFIA3, PPFIA4, PPFIBP1, PPFIBP2, PPHLN1, PPIA, PPIB, PPIC, PPID, PPIE, PPIF, PPIG, PPIH, PPIL1, PPIL2, PPIL3, PPIL4, PPIL6, PPIP5K2, PPM1A, PPM1B, PPM1D,
PPM1E, PPM1F, PPM1G, PPM1H, PPM1J, PPM1K, PPM1L, PPM1N, PPME1, PPOX, PPP1CA, PPP1CB, PPP1CC, PPP1R10, PPP1R11, PPP1R12A, PPP1R12B, PPP1R12C, PPP1R13B, PPP1R13L, PPP1R14B, PPP1R14C, PPP1R14D, PPP1R15A, PPP1R15B,
PPP1R16A, PPP1R16B, PPP1R18, PPP1R1B, PPP1R1C, PPP1R2, PPP1R21, PPP1R35, PPP1R36, PPP1R37, PPP1R3B, PPP1R3C, PPP1R3D, PPP1R3E, PPP1R3F, PPP1R3G, PPP1R42, PPP1R7, PPP1R8, PPP1R9A, PPP1R9B, PPP2CA, PPP2CB, PPP2R1A, PPP2R1B,
PPP2R2A, PPP2R2B, PPP2R2D, PPP2R3A, PPP2R3B, PPP2R3C, PPP2R5A, PPP2R5B, PPP2R5C, PPP2R5D, PPP2R5E, PPP3CA, PPP3CB, PPP3CC, PPP3R1, PPP4C, PPP4R1, PPP4R2, PPP4R3A, PPP4R3B, PPP4R4, PPP5C, PPP5D1P, PPP6C, PPP6R1,
PPP6R2, PPP6R3, PPRC1, PPT1, PPT2, PPTC7, PPWD1, PPY, PQBP1, PRADC1, PRAF2, PRAG1, PRC1, PRCC, PRCD, PRCP, PRDM1, PRDM10, PRDM11, PRDM12, PRDM14, PRDM15, PRDM16, PRDM2, PRDM4,
PRDM5, PRDM8, PRDX1, PRDX2, PRDX3, PRDX5, PRDX6, PREB, PRELID1, PRELID2, PRELID3A, PRELID3B, PREP, PREPL, PREX1, PREX2, PRH1, PRICKLE1, PRICKLE2, PRICKLE4, PRIM1, PRIM2, PRIMA1, PRIMPOL, PRKAA1,
PRKAA2, PRKAB1, PRKAB2, PRKACA, PRKACB, PRKAG1, PRKAG2, PRKAR1A, PRKAR1B, PRKAR2A, PRKAR2B, PRKCA, PRKCB, PRKCE, PRKCG, PRKCH, PRKCI, PRKCQ, PRKCSH, PRKD1, PRKD2, PRKD3, PRKDC, PRKN, PRKRA,
PRKRIP1, PRKX, PRLH, PRLR, PRM3, PRMT1, PRMT2, PRMT2IP, PRMT3, PRMT5, PRMT6, PRMT7, PRMT8, PRMT9, PRND, PRNP, PRNT, PROCA1, PROCR, PROK2, PROKR1, PROM1, PRORP, PROS1, PROSER1,
PROSER2, PROSER3, PROX1, PROX2, PROZ, PRP4K, PRPF18, PRPF19, PRPF3, PRPF31, PRPF38A, PRPF38B, PRPF39, PRPF4, PRPF40A, PRPF40B, PRPF6, PRPF8, PRPS1, PRPS1L1, PRPS2, PRPSAP1, PRPSAP2, PRR11, PRR12,
PRR13, PRR14, PRR14L, PRR15, PRR16, PRR18, PRR19, PRR20A, PRR20B, PRR20C, PRR20D, PRR20E, PRR23A, PRR23C, PRR23E, PRR29, PRR3, PRR36, PRR4, PRR5, PRR5L, PRR7, PRR9, PRRC1, PRRC2A,
PRRC2B, PRRC2C, PRRG1, PRRG2, PRRT1, PRRT1B, PRRT2, PRRT3, PRRT4, PRRX1, PRSS12, PRSS21, PRSS23, PRSS27, PRSS33, PRSS35, PRSS36, PRSS42P, PRSS46P, PRSS48, PRSS50, PRSS51, PRSS57, PRTFDC1, PRTG,
PRUNE1, PRUNE2, PRX, PRXL2B, PRXL2C, PSAP, PSAT1, PSCA, PSD, PSD2, PSD3, PSD4, PSEN1, PSEN2, PSENEN, PSG11, PSG6, PSG8, PSG9, PSIP1, PSKH1, PSKH2, PSMA1, PSMA2, PSMA3,
PSMA4, PSMA5, PSMA6, PSMA7, PSMA8, PSMB1, PSMB10, PSMB2, PSMB3, PSMB4, PSMB5, PSMB6, PSMB7, PSMC1, PSMC2, PSMC3, PSMC3IP, PSMC4, PSMC5, PSMC6, PSMD1, PSMD10, PSMD11, PSMD12, PSMD13,
PSMD14, PSMD2, PSMD3, PSMD4, PSMD5, PSMD6, PSMD7, PSMD8, PSMD9, PSME1, PSME2, PSME3, PSME3IP1, PSME4, PSMF1, PSMG1, PSMG2, PSMG3, PSMG4, PSPC1, PSPH, PSRC1, PSTK, PSTPIP2, PTAR1,
PTBP1, PTBP2, PTBP3, PTCD1, PTCD2, PTCD3, PTCH1, PTCH2, PTCHD1, PTCHD4, PTCRA, PTDSS1, PTDSS2, PTEN, PTER, PTGDS, PTGER4, PTGES, PTGES2, PTGES3, PTGES3L, PTGFRN, PTGIS, PTGR1, PTGR2,
PTGR3, PTGS1, PTGS2, PTH2R, PTK2, PTK2B, PTK6, PTK7, PTMA, PTMS, PTN, PTOV1, PTP4A1, PTP4A2, PTPA, PTPDC1, PTPMT1, PTPN1, PTPN11, PTPN12, PTPN13, PTPN14, PTPN18, PTPN2, PTPN21,
PTPN22, PTPN23, PTPN3, PTPN4, PTPN6, PTPN9, PTPRA, PTPRB, PTPRD, PTPRE, PTPRF, PTPRG, PTPRH, PTPRJ, PTPRK, PTPRM, PTPRN2, PTPRO, PTPRQ, PTPRR, PTPRS, PTPRU, PTPRZ1, PTRH1, PTRH2,
PTRHD1, PTS, PTTG1, PTTG1IP, PTTG2, PTX3, PUDP, PUF60, PUM1, PUM2, PUM3, PURA, PURB, PURG, PUS1, PUS10, PUS3, PUS7, PUS7L, PUSL1, PVALEF, PVR, PWP1, PWWP2A, PWWP2B,
PWWP3A, PWWP3B, PXDC1, PXDNL, PXK, PXMP2, PXMP4, PXN, PXT1, PXYLP1, PYCR1, PYCR2, PYCR3, PYGB, PYGL, PYGO1, PYGO2, PYM1, PYROXD1, PYROXD2, PYURF, PZP, QARS1, QDPR, QKI,
QNG1, QPCT, QPCTL, QPRT, QRFP, QRFPR, QRICH1, QRSL1, QSER1, QSOX1, QSOX2, QTGAL, QTMAN, QTRT1, QTRT2, R3HCC1, R3HCC1L, R3HDM1, R3HDM2, R3HDM4, RAB10, RAB11A, RAB11B, RAB11FIP1, RAB11FIP2,
RAB11FIP3, RAB11FIP4, RAB11FIP5, RAB12, RAB13, RAB14, RAB15, RAB17, RAB18, RAB19, RAB1A, RAB1B, RAB20, RAB21, RAB22A, RAB23, RAB24, RAB25, RAB26, RAB27A, RAB28, RAB29, RAB2A, RAB2B, RAB30,
RAB31, RAB32, RAB33A, RAB33B, RAB34, RAB35, RAB37, RAB39A, RAB39B, RAB3A, RAB3B, RAB3C, RAB3D, RAB3GAP1, RAB3GAP2, RAB3IP, RAB40A, RAB40B, RAB40C, RAB41, RAB42, RAB44, RAB4A, RAB4B, RAB5A,
RAB5B, RAB5C, RAB5IF, RAB6A, RAB6B, RAB7A, RAB7B, RAB8A, RAB8B, RAB9A, RAB9B, RABAC1, RABEP1, RABEP2, RABEPK, RABGAP1, RABGAP1L, RABGEF1, RABGGTA, RABGGTB, RABIF, RABL2A, RABL2B, RABL3, RABL6,
RAC1, RAC2, RAC3, RACGAP1, RACK1, RAD1, RAD17, RAD18, RAD21, RAD21L1, RAD23A, RAD23B, RAD50, RAD51, RAD51AP1, RAD51AP2, RAD51B, RAD51C, RAD51D, RAD52, RAD54B, RAD54L, RAD54L2, RAD9A, RAD9B,
RADIL, RADX, RAE1, RAET1E, RAET1G, RAF1, RAG1, RAG2, RAI1, RAI14, RAI2, RALA, RALB, RALBP1, RALGAPA1, RALGAPA2, RALGAPB, RALGDS, RALGPS1, RALGPS2, RALY, RALYL, RAMAC, RAMP1, RAMP3,
RAN, RANBP1, RANBP10, RANBP2, RANBP3, RANBP6, RANBP9, RANGAP1, RANGRF, RAP1A, RAP1B, RAP1GAP, RAP1GDS1, RAP2A, RAP2B, RAP2C, RAPGEF1, RAPGEF2, RAPGEF3, RAPGEF5, RAPGEF6, RAPGEFL1, RAPH1, RARA, RARB,
RARG, RARRES2, RARS1, RARS2, RASA1, RASA2, RASA3, RASA4, RASAL1, RASAL2, RASD1, RASD2, RASGEF1A, RASGEF1B, RASGEF1C, RASGRF1, RASGRF2, RASGRP1, RASGRP2, RASGRP4, RASL10A, RASL10B, RASL11B, RASL12, RASSF1,
RASSF10, RASSF2, RASSF3, RASSF4, RASSF5, RASSF7, RASSF8, RASSF9, RAVER1, RAVER2, RB1, RB1CC1, RBAK, RBAK-RBAKDN, RBBP4, RBBP5, RBBP6, RBBP7, RBBP8, RBBP9, RBCK1, RBFA, RBFOX1, RBFOX2, RBIS,
RBKS, RBL1, RBL2, RBM10, RBM11, RBM12, RBM12B, RBM14, RBM15, RBM15B, RBM17, RBM18, RBM19, RBM20, RBM22, RBM23, RBM24, RBM25, RBM26, RBM27, RBM28, RBM3, RBM33, RBM34, RBM38,
RBM39, RBM4, RBM41, RBM42, RBM43, RBM45, RBM48, RBM4B, RBM5, RBM6, RBM7, RBM8A, RBMS1, RBMS2, RBMS3, RBMX, RBMX2, RBMXL1, RBP1, RBP2, RBP3, RBP4, RBP5, RBPJ, RBPJL,
RBPMS, RBPMS2, RBSN, RBX1, RC3H1, RC3H2, RCAN1, RCAN3, RCBTB1, RCBTB2, RCC1, RCC1L, RCC2, RCCD1, RCE1, RCHY1, RCL1, RCN1, RCN2, RCOR1, RCOR2, RCOR3, RCSD1, RD3, RDH10,
RDH11, RDH14, RDH5, RDX, RECQL, RECQL4, RECQL5, REDIC1, REELD1, REEP2, REEP3, REEP4, REEP5, REEP6, REL, RELA, RELB, RELCH, RELL1, RELL2, RELT, REM1, REM2, REPIN1, REPS1,
REPS2, RER1, RERE, RERG, RERGL, RESF1, REST, RET, RETREG1, RETREG2, RETREG3, RETSAT, REV1, REV3L, REX1BD, REXO1, REXO2, REXO4, REXO5, RFC1, RFC2, RFC3, RFC4, RFFL, RFK,
RFLNA, RFLNB, RFNG, RFPL2, RFPL3, RFPL3S, RFT1, RFTN1, RFTN2, RFWD3, RFX1, RFX2, RFX3, RFX4, RFX5, RFX6, RFX7, RFX8, RFXANK, RFXAP, RGCC, RGL1, RGL2, RGL3, RGMA,
RGMB, RGN, RGP1, RGPD5, RGPD8, RGS1, RGS10, RGS12, RGS13, RGS14, RGS16, RGS17, RGS19, RGS2, RGS20, RGS22, RGS3, RGS5, RGS6, RGS7, RGS7BP, RGS8, RGS9, RGS9BP, RHBDD1,
RHBDD2, RHBDD3, RHBDF1, RHBDL2, RHBDL3, RHBG, RHCE, RHEB, RHEBL1, RHEX, RHNO1, RHOA, RHOB, RHOBTB1, RHOBTB2, RHOBTB3, RHOC, RHOD, RHOF, RHOG, RHOH, RHOJ, RHOQ, RHOT1, RHOT2,
RHOU, RHPN1, RHPN2, RIBC1, RIBC2, RIC1, RIC3, RIC8A, RIC8B, RICTOR, RIDA, RIF1, RIGI, RIIAD1, RILP, RILPL1, RILPL2, RIMBP2, RIMKLA, RIMKLB, RIMOC1, RIMS1, RIMS2, RIMS3, RIMS4,
RIN1, RIN2, RIN3, RING1, RINL, RINT1, RIOK1, RIOK2, RIOK3, RIOX1, RIOX2, RIPK2, RIPOR1, RIPOR2, RIPOR3, RIPPLY2, RIPPLY3, RIT1, RITA1, RLBP1, RLF, RLIG1, RLIM, RLN1, RLN2,
RMC1, RMDN1, RMDN2, RMDN3, RMI1, RMI2, RMND1, RMND5A, RMND5B, RMP64, RNASE11, RNASE12, RNASE4, RNASE6, RNASEH1, RNASEH2A, RNASEH2B, RNASEH2C, RNASEK, RNASEK-C17orf49, RNASEL, RNASET2, RND1, RND2, RND3,
RNF10, RNF103, RNF11, RNF111, RNF112, RNF113A, RNF114, RNF115, RNF121, RNF122, RNF123, RNF126, RNF13, RNF130, RNF138, RNF139, RNF14, RNF141, RNF144A, RNF144B, RNF145, RNF146, RNF149, RNF150, RNF151,
RNF152, RNF157, RNF166, RNF167, RNF168, RNF169, RNF170, RNF175, RNF180, RNF181, RNF182, RNF185, RNF187, RNF19A, RNF19B, RNF2, RNF20, RNF208, RNF212B, RNF213, RNF214, RNF215, RNF216, RNF217, RNF220,
RNF222, RNF227, RNF24, RNF25, RNF26, RNF31, RNF32, RNF34, RNF38, RNF4, RNF40, RNF41, RNF43, RNF44, RNF5, RNF6, RNF7, RNF8, RNFT1, RNFT2, RNGTT, RNH1, RNMT, RNPC3, RNPEP,
RNPS1, RO60, ROBO1, ROBO2, ROBO3, ROBO4, ROCK1, ROCK2, ROGDI, ROM1, ROMO1, ROPN1L, ROR1, ROR2, RORA, RORB, RP1, RP2, RP9, RPA1, RPA2, RPA3, RPAIN, RPAP1, RPAP2,
RPAP3, RPE, RPE65, RPF1, RPF2, RPGR, RPGRIP1L, RPH3A, RPH3AL, RPIA, RPL10, RPL10A, RPL10L, RPL11, RPL12, RPL13, RPL13A, RPL14, RPL15, RPL17, RPL17-C18orf32, RPL18, RPL18A, RPL19, RPL21,
RPL22, RPL22L1, RPL23, RPL23A, RPL24, RPL26, RPL26L1, RPL27, RPL27A, RPL28, RPL29, RPL3, RPL30, RPL31, RPL32, RPL34, RPL35, RPL35A, RPL36, RPL36A, RPL36A-HNRNPH2, RPL36AL, RPL37, RPL37A, RPL38,
RPL39, RPL39L, RPL3L, RPL4, RPL41, RPL5, RPL6, RPL7, RPL7A, RPL7L1, RPL8, RPL9, RPLP0, RPLP1, RPLP2, RPN1, RPN2, RPP14, RPP25, RPP25L, RPP30, RPP38, RPP40, RPRD1A, RPRD1B,
RPRD2, RPRM, RPRML, RPS10, RPS10-NUDT3, RPS11, RPS12, RPS13, RPS14, RPS15, RPS15A, RPS16, RPS17, RPS18, RPS19, RPS19BP1, RPS2, RPS20, RPS21, RPS23, RPS24, RPS25, RPS26, RPS27, RPS27A,
RPS27L, RPS28, RPS29, RPS3, RPS3A, RPS4X, RPS5, RPS6, RPS6KA1, RPS6KA2, RPS6KA3, RPS6KA4, RPS6KA5, RPS6KA6, RPS6KB1, RPS6KB2, RPS6KC1, RPS6KL1, RPS7, RPS8, RPS9, RPSA, RPTOR, RPUSD1, RPUSD2,
RPUSD3, RPUSD4, RRAGA, RRAGB, RRAGC, RRAGD, RRAS, RRBP1, RREB1, RRM1, RRM2, RRM2B, RRN3, RRP1, RRP12, RRP15, RRP1B, RRP36, RRP7A, RRP8, RRP9, RRS1, RS1, RSAD1, RSAD2,
RSBN1, RSBN1L, RSF1, RSKR, RSL1D1, RSL24D1, RSPH1, RSPH14, RSPH3, RSPH4A, RSPH6A, RSPO1, RSPO2, RSPO3, RSPO4, RSPRY1, RSRC1, RSRC2, RSRP1, RSU1, RTBDN, RTCA, RTCB, RTEL1, RTEL1-TNFRSF6B,
RTF1, RTF2, RTKN, RTKN2, RTL10, RTL5, RTL6, RTL8A, RTL8B, RTL8C, RTL9, RTN1, RTN2, RTN3, RTN4, RTN4IP1, RTN4R, RTN4RL2, RTP4, RTRAF, RTTN, RUBCN, RUBCNL, RUFY1, RUFY2,
RUFY3, RUFY4, RUMY1, RUMY2, RUMY4, RUNDC1, RUNDC3A, RUNDC3B, RUNX1T1, RUNX2, RUSC1, RUSC2, RUSF1, RUVBL1, RUVBL2, RWDD1, RWDD2A, RWDD2B, RWDD3, RWDD4, RXFP1, RXFP4, RXRA, RXRB, RXRG,
RXYLT1, RYBP, RYK, RYR2, RYR3, S100A1, S100A10, S100A11, S100A12, S100A13, S100A2, S100A7A, S100B, S100PBP, S1PR1, S1PR2, S1PR3, S1PR4, S1PR5, SAA2, SAA2-SAA4, SAAL1, SAC3D1, SACK1B, SACK1C,
SACK1D, SACK1F, SACM1L, SACS, SAE1, SAFB, SAFB2, SAGE1, SALL1, SALL2, SALL4, SAMD10, SAMD11, SAMD12, SAMD13, SAMD14, SAMD15, SAMD3, SAMD4A, SAMD4B, SAMD5, SAMD8, SAMD9, SAMHD1, SAMM50,
SAMTOR, SANBR, SAP130, SAP18, SAP30, SAP30BP, SAP30L, SAPCD1, SAPCD2, SAR1A, SAR1B, SARAF, SARNP, SARS1, SARS2, SART1, SART3, SASH1, SASS6, SAT1, SAT2, SATB1, SATB2, SATL1, SAV1,
SAXO1, SAXO2, SAXO4, SAXO6, SAYSD1, SBDS, SBF1, SBF2, SBK1, SBK2, SBK3, SBNO1, SBNO2, SBSPON, SC5D, SCAF1, SCAF11, SCAF4, SCAF8, SCAI, SCAMP1, SCAMP2, SCAMP3, SCAMP4, SCAMP5,
SCAND1, SCAND3, SCAP, SCAPER, SCARA3, SCARA5, SCARB1, SCARB2, SCARF2, SCCPDH, SCD, SCD5, SCEL, SCFD1, SCFD2, SCG3, SCG5, SCGB1D2, SCGB1D4, SCGB2B2, SCGB3A1, SCGB3A2, SCGN, SCHIP1, SCIN,
SCLT1, SCLY, SCMH1, SCML1, SCML2, SCML4, SCN11A, SCN1A, SCN3A, SCN3B, SCN4B, SCN5A, SCN7A, SCN8A, SCN9A, SCNM1, SCNN1G, SCO1, SCO2, SCP2, SCPEP1, SCRIB, SCRN1, SCRN2, SCRN3,
SCRT1, SCUBE2, SCUBE3, SCYGR8, SCYL1, SCYL2, SCYL3, SDAD1, SDC1, SDC2, SDC3, SDCBP, SDCBP2, SDCCAG8, SDE2, SDF2, SDF2L1, SDF4, SDHA, SDHAF1, SDHAF2, SDHAF3, SDHAF4, SDHB, SDHC,
SDHD, SDK1, SDK2, SDR16C5, SDR39U1, SDR42E1, SDR42E2, SDS, SDSL, SEC11A, SEC11C, SEC13, SEC14L1, SEC14L2, SEC14L5, SEC14L6, SEC16A, SEC16B, SEC22A, SEC22B, SEC22C, SEC23A, SEC23B, SEC23IP, SEC24A,
SEC24B, SEC24C, SEC24D, SEC31A, SEC31B, SEC61A1, SEC61A2, SEC61B, SEC61G, SEC62, SEC63, SECISBP2, SECISBP2L, SEH1L, SEL1L, SEL1L2, SEL1L3, SELENBP1, SELENOF, SELENOH, SELENOI, SELENOK, SELENON, SELENOO, SELENOP,
SELENOS, SELENOT, SELENOV, SELENOW, SELL, SELPLG, SEM1, SEMA3A, SEMA3B, SEMA3C, SEMA3D, SEMA3E, SEMA3G, SEMA4A, SEMA4B, SEMA4C, SEMA4D, SEMA4F, SEMA4G, SEMA5B, SEMA6A, SEMA6B, SEMA6C, SEMA6D, SEMA7A,
SENP1, SENP2, SENP3, SENP3-EIF4A1, SENP5, SENP6, SENP7, SENP8, SEPHS1, SEPHS2, SEPSECS, SEPTIN1, SEPTIN10, SEPTIN11, SEPTIN2, SEPTIN3, SEPTIN4, SEPTIN5, SEPTIN6, SEPTIN7, SEPTIN8, SEPTIN9, SERAC1, SERBP1, SERF2,
SERGEF, SERHL2, SERINC1, SERINC2, SERINC3, SERINC4, SERINC5, SERP1, SERP2, SERPINA12, SERPINA3, SERPINA6, SERPINB13, SERPINB2, SERPINB7, SERPINB8, SERPINB9, SERPINE1, SERPINE2, SERPING1, SERPINH1, SERPINI1, SERPINI2, SERTAD1, SERTAD2,
SERTAD3, SERTAD4, SESN1, SESN2, SESN3, SESTD1, SET, SETBP1, SETD1A, SETD1B, SETD2, SETD3, SETD4, SETD5, SETD6, SETD7, SETD9, SETDB1, SETDB2, SETMAR, SETX, SEZ6L, SEZ6L2, SF1, SF3A1,
SF3A2, SF3A3, SF3B1, SF3B2, SF3B3, SF3B4, SF3B5, SF3B6, SFI1, SFMBT1, SFMBT2, SFPQ, SFR1, SFRP2, SFRP5, SFSWAP, SFT2D1, SFT2D2, SFT2D3, SFTPA1, SFTPA2, SFTPB, SFXN1, SFXN2, SFXN3,
SFXN4, SFXN5, SGCA, SGCB, SGCE, SGF29, SGIP1, SGK1, SGK3, SGMS1, SGMS2, SGO1, SGO2, SGPL1, SGPP1, SGPP2, SGSH, SGSM1, SGSM2, SGSM3, SGTA, SGTB, SH2B1, SH2B2, SH2B3,
SH2D2A, SH2D3A, SH2D3C, SH2D4A, SH2D4B, SH2D5, SH2D6, SH2D7, SH3BGR, SH3BGRL, SH3BGRL2, SH3BP1, SH3BP2, SH3BP4, SH3BP5L, SH3D19, SH3GL1, SH3GL2, SH3GL3, SH3GLB1, SH3GLB2, SH3KBP1, SH3PXD2A, SH3PXD2B, SH3RF1,
SH3RF2, SH3RF3, SH3TC1, SH3TC2, SH3YL1, SHANK1, SHANK2, SHANK3, SHARPIN, SHB, SHBG, SHC1, SHC2, SHC3, SHC4, SHCBP1L, SHD, SHF, SHFL, SHISA4, SHISA5, SHISA7, SHISA8, SHISAL2A, SHISAL2B,
SHKBP1, SHLD1, SHLD2, SHLD3, SHMT1, SHMT2, SHOC1, SHOC2, SHOX2, SHPK, SHPRH, SHQ1, SHROOM2, SHROOM3, SHTN1, SIAH1, SIAH2, SIAH3, SIDT1, SIDT2, SIGIRR, SIGLEC14, SIGLEC5, SIGLEC7, SIGLEC8,
SIGMAR1, SIK2, SIK3, SIKE1, SIL1, SIM1, SIM2, SIMC1, SIN3A, SIN3B, SINHCAF, SIPA1, SIPA1L1, SIPA1L2, SIPA1L3, SIRAL1, SIRAL2, SIRPA, SIRPB2, SIRT1, SIRT2, SIRT3, SIRT4, SIRT5, SIRT6,
SIRT7, SIVA1, SIX2, SIX4, SIX5, SIX6, SKA2, SKA3, SKAP2, SKI, SKIC2, SKIC3, SKIC8, SKIDA1, SKIL, SKP1, SKP2, SLA2, SLAIN1, SLAIN2, SLBP, SLC10A1, SLC10A2, SLC10A3, SLC10A4,
SLC10A6, SLC10A7, SLC11A1, SLC11A2, SLC12A1, SLC12A2, SLC12A4, SLC12A5, SLC12A6, SLC12A7, SLC12A8, SLC12A9, SLC13A2, SLC13A5, SLC14A2, SLC15A1, SLC15A2, SLC15A3, SLC15A4, SLC16A1, SLC16A10, SLC16A12, SLC16A13, SLC16A2, SLC16A4

Transcription factor: CHD8 (chromodomain helicase DNA binding protein 8)
